# AXIN1

Organism: Homo sapiens
Source: miEAA, NPInter mature

microRNAs (2):
hsa-miR-320c, hsa-miR-769-3p
